# FOXO4

Organism: Homo sapiens
Source: Harmonizome dataset NURSA Protein-Protein Interactions
Set type: interacting protein
Association: protein-protein associations by co-occurrence of proteins in complexes recovered using IP-MS
Measurement: protein complex by immuno-precipitation followed by mass spectrometry

forkhead box O4. This gene encodes a member of the O class of winged helix/forkhead transcription factor family. Proteins encoded by this class are regulated by factors involved in growth and differentiation indicating they play a role in these processes. A translocation involving this gene on chromosome X and the homolog of the Drosophila trithorax gene, encoding a DNA binding protein, located on chromosome 11 is associated with leukemia. Multiple transcript variants encoding different isoforms have been found for this gene. [provided by RefSeq, Jan 2010] (NCBI Entrez Gene Database, 4303)

Genes (1):
- PGAM5 (PGAM family member 5, mitochondrial serine/threonine protein phosphatase)

Link: http://www.ncbi.nlm.nih.gov/gene/4303
